# peptide amidation

Organism: Homo sapiens
Source: Harmonizome dataset GO Biological Process Annotations 2015
Set type: biological process

The posttranslational conversion of C-terminal glycine-extended peptides to C-terminal alpha-amidated peptides. Occurs to over half of all peptide hormones to give bioactive peptides. This is a two step process catalyzed by a peptidyl-glycine alpha-hydroxylating monooxygenase and a peptidyl-alpha-hydroxyglycine alpha-amidating lyase. In some organisms, this process is catalyzed by two separate enzymes, whereas in higher organisms, one polypeptide catalyzes both reactions. (Gene Ontology, GO_0001519)

Genes (2):
- PAM (peptidylglycine alpha-amidating monooxygenase)
- PGLYRP2 (peptidoglycan recognition protein 2)

Link: http://amigo.geneontology.org/amigo/term/GO:0001519
